Disease: pseudohypoparathyroidism
Species: Danio rerio
Database: Alliance of Genome Resources disease annotations
Description: A metal metabolism disorder that is characterized by end-organ resistance to parathyroid hormone and/or a constellation of symptoms collectively termed Albright’s hereditary osteodystrophy, which include shortening and widening of long bones located in the hand or located in the foot along with short stature, obesity, and rounded face.
Identifier: DOID:4184
Synonyms: PHP
Parent terms: is a calcium metabolism disease; is a metal metabolism disorder; is a Metabolic Bone Diseases
Child terms with annotated genes: pseudohypoparathyroidism type 1C (1); pseudohypoparathyroidism type 1A (3); pseudohypoparathyroidism type 1B (2); pseudopseudohypoparathyroidism (1)
Evidence codes: IEA electronic annotation

Associated genes (1):
- gnas (GNAS complex locus): implicated via orthology, IEA based on GNAS (Hsa), Gnas (Mmu)

Further genes annotated to more specific terms (3):
- pthlhb (parathyroid hormone-like hormone b)
- pthlha (parathyroid hormone-like hormone a)
- stx16 (syntaxin 16)
